Organism: Homo sapiens
Source: Harmonizome dataset GO Biological Process Annotations 2025
Set type: biological process
Association: gene-biological process associations from curated gene annotations
Measurement: association by literature curation

Genes (13):
NPR2 AOC1 SRMS OAZ2 SAT2 RAI1 HDAC10 SLC25A21 DHPS SLC38A1 HDAC6 PAOX SMOX

Gene list: polyamine metabolic process
The chemical reactions and pathways involving polyamines, any organic compound containing two or more amino groups. (Gene Ontology, GO_0006595)
Link: http://amigo.geneontology.org/amigo/term/GO:0006595
